# ZNF630 (zinc finger protein 630)

Organism: Homo sapiens
Source: ChEA3 tissue library, colon
Content: genes co-expressed with the factor in samples of this tissue

Co-expressed genes (300):
CTD-2206N4.4, GPR137C, CLLU1, CTCFL, EML6, GRM6, FBXO15, MTRFR, SPATA6L, MCF2L2, SLC1A6, BTBD7P1, ZNF471, CD300LD, DNMT3A, RP11-484L7.2, SCRG1, RPS4XP5, TBC1D7, EFHC1, ZYG11A, KCNH5, ZNF780A, ERVW-1, FYB2,
L2HGDH, ZFP42, AVL9, CFAP69, YWHAQP5, AP003068.18, ZNF667, PGBD2, SPTLC3, SRD5A1, NXNL2, TCAF2, CATSPERG, LCMT2, UNC45B, STK31, ZNF626, PINLYP, TMPRSS11B, ZNF99, C12orf60, ST8SIA5, SLFN12L, CDK4P1, CFAP251,
A2ML1, CCDC169, ZNF419, EPPIN, ZNF493, ZNF826P, CASP14, AC008072.1, ZNF37BP, UNC13C, KIR3DX1, MTCO3P21, TEX35, AP002962.1, USP8, TMEM78, TOGARAM2, ZKSCAN3, WHAMMP2, CCDC144BP, KCNA7, CRYBB2P1, CTD-2554C21.2, TRAPPC3L, TTC34,
PPP5D1P, LINC02898, ZC3H11D, DRC8, SNTG1, ZNF285, KRTAP9-6, NOX5, SLC4A1AP, ATAD3C, GALR1, POTEC, TMEM213, GOLGA8IP, RP11-99A14.1, HTRA4, KARS1P3, RP5-1000K24.2, KIN, PCDHA4, METTL6, LRRC69, CCDC144A, CFAP221, AKR1B15,
ZNHIT3, ZNF557, HNRNPA1P54, PLEKHD1, TIGD1, ARMC10, EFCAB6, CCL16, ANKRD7, GRM1, KLRD1, METTL8, PKD1L2, XKR5, C2orf81, FGF13, GLB1L3, OR4A49P, RDH16, ZNF225, SLITRK5, RP11-583F2.1, FAM151B, SLC24A2, KIF6,
MGAT4C, CACNB4, CFL1P1, CCDC30, TMC2, ADGRD2, ANKRD18B, PLA2G4D, TECRL, ZNF568, SLC22A11, RP11-44F14.1, CYP46A1, CACNA1A, HRH4, AGBL1, KCNV1, SLC22A25, PAAF1, IQCF3, RP1-217P22.2, SLC36A3, ORC6, LCLAT1, FAM47E,
ZNF37A, ZNF716, ETFBKMT, GRM7, CRPPA, RP11-454F8.2, GADL1, ZNF445, RGSL1, MAGI2, CYB5R5, SLC22A2, BEND2, TPH2, GTF2IP7, TCEANC2, OPRM1, LMOD3, FBXO48, C2orf92, CTD-2062F14.2, PABPC1P11, UNC80, ALG11, ZNF233,
RP11-484L7.1, PGBD4, PRDM14, HYAL4, SLC7A14, RILPL1, PATE4, TRMT9B, ADAM32, SEPTIN12, ZNF284, CACNG8, MROH2B, CYP1A2, HTN1, ZNF542P, INO80C, SEC14L6, NANOG, CALN1, ADAMTS16, ZNF774, AP006285.1, AP006285.2, SCD5,
CIMIP5, CFAP107, DRC7, MYO16, NTRK3, RHD, APELA, DMC1, CLN5, CSMD2, RP11-169L17.3, SRARP, ASPA, SSTR2, CDH7, DNAH7, TYR, TPTE, KCNMB3, ANKRD30B, CTD-3105H18.18, FAM228B, LINC00933, FBXW12, GBP1P1,
NCMAP, RP11-453N18.1, VWA5B1, ZNF480, PLA2G2C, XRCC2, NPFFR1, RP11-597G23.1, IGFL4, ZNF430, ANKRD20A8P, RP1-34L19.1, KLF8, RP11-58E21.1, KIAA2012, MACROD2, BSND, CSMD3, SFT2D3, EFCAB3, PLEKHA5, SUCLG2P4, RP11-358L22.2, PDE11A, CPAMD8,
RP11-386I23.1, SULT1C5P, ZNF835, RP11-462B18.1, POU5F2, ZNF555, C2CD3, RP11-402K9.1, SLC4A8, PDCD6IPP2, LDHAL6CP, AC008132.13, CCDC122, ZAN, TNFRSF9, ZNF527, OLA1P3, CNDP1, GCSAML, B3GAT1, TPTEP1, RBM22P2, BEST3, SLC12A3, TPRXL,
OR7D2, CRB1, PLEKHA1, TMEM106B, NWD1, OR11A1, NEGR1, SFXN2, DYNAP, ZDHHC15, LDHAL6A, NOS2P3, CFAP299, TMEM68, RP11-451G4.2, ARHGAP28, TMEM116, CPN2, CHST12, AOX3P, RGS22, MORN3, IRAK1BP1, DNM1P46, GLIPR1L2
